GO term: clathrin coat of coated pit
Species: Nakaseomyces glabratus CBS 138
Database: Gene Ontology annotations
Description: The coat found on coated pits and the coated vesicles derived from coated pits; comprises clathrin and the AP-2 adaptor complex.
Identifier: GO:0030132
Parent terms: is a clathrin coat; is a plasma membrane protein complex; part of clathrin-coated pit
Aspect: cellular component
Evidence codes: IEA electronic annotation

Genes annotated directly (2):
- CAGL0A03718g: part of, IEA
- CAGL0I08833g: part of, IEA
